PMC4030113 F3
Homo sapiens, Enrichr library PFOCR Pathways 2023

Study: PMC4030113
Set type: genes read from a pathway figure of a published paper
Resource: https://pfocr.wikipathways.org/

Genes (22):
COX7B SDHB IRS1 COX10 NDUFS2 NDUFS3 NDUFB7 NDUFB4C NDUFB4B NDUFA7 NDUFAB1-PS SDHD SDHA COX15 WAS NDUFAB1 NDUFB4 NDUFC2 SDHC NDUFB2 NDUFB10 COX17
